L-arginine transmembrane transport
Saccharomyces cerevisiae S288C, Gene Ontology annotations

The directed movement of L-arginine across a membrane.

Identifier: GO:1903826
Parent terms: is a L-alpha-amino acid transmembrane transport; is a basic amino acid transmembrane transport
Child terms with annotated genes: L-arginine transmembrane export from vacuole (1)
Aspect: biological process
Evidence codes: IBA biological aspect of ancestor; IEA electronic annotation; IGI genetic interaction; IMP mutant phenotype

Genes annotated directly (7):
- AVT5 (amino acid transporter): involved in, IEA
- AVT6 (aspartate/glutamate transporter): involved in, IEA
- AVT7 (Avt7p): involved in, IEA
- CAN1 (arginine permease CAN1): involved in, IGI with VBA5 PMID:23047103
- VBA5 (basic amino acid transporter): involved in, IGI with CAN1 PMID:23047103; IMP PMID:23047103
- YHC3 (amino acid transporter YHC3): involved in, IMP PMID:14660799
- YPQ2 (Ypq2p): involved in, IMP PMID:31636363; IBA
